# TG(24:0/20:2n6/18:3(6Z,9Z,12Z))

Organism: Homo sapiens
Source: Harmonizome dataset HMDB Metabolites of Enzymes
Set type: metabolite
Association: protein-metabolite associations by manual literature curation
Measurement: association by literature curation

Genes (34):
- APOA1 (apolipoprotein A1)
- APOA4 (apolipoprotein A4)
- APOA5 (apolipoprotein A5)
- APOB (apolipoprotein B)
- APOC3 (apolipoprotein C3)
- APOE (apolipoprotein E)
- CD36 (CD36 molecule (CD36 blood group))
- CEL (carboxyl ester lipase)
- CES1 (carboxylesterase 1)
- CETP (cholesteryl ester transfer protein)
- CPT1A (carnitine palmitoyltransferase 1A)
- CPT1B (carnitine palmitoyltransferase 1B)
- CPT2 (carnitine palmitoyltransferase 2)
- DGAT1 (diacylglycerol O-acyltransferase 1)
- DGAT2 (diacylglycerol O-acyltransferase 2)
- LIPA (lipase A, lysosomal acid type)
- LIPC (lipase C, hepatic type)
- LIPE (lipase E, hormone sensitive type)
- LIPF (lipase F, gastric type)
- LIPG (lipase G, endothelial type)
- LPL (lipoprotein lipase)
- MGLL (monoglyceride lipase)
- MOGAT1 (monoacylglycerol O-acyltransferase 1)
- MOGAT2 (monoacylglycerol O-acyltransferase 2)
- MOGAT3 (monoacylglycerol O-acyltransferase 3)
- MTTP (microsomal triglyceride transfer protein)
- P4HB (prolyl 4-hydroxylase subunit beta)
- PLB1 (phospholipase B1)
- PNLIP (pancreatic lipase)
- PNLIPRP1 (pancreatic lipase related protein 1)
- PNLIPRP2 (pancreatic lipase related protein 2 (gene/pseudogene))
- PNPLA3 (patatin like domain 3, 1-acylglycerol-3-phosphate O-acyltransferase)
- PNPLA4 (patatin like domain 4, phospholipase and triacylglycerol lipase)
- SLC27A1 (solute carrier family 27 member 1)

Link: http://www.hmdb.ca/metabolites/HMDB47423
